microRNA set: GO0043410 positive regulation of mapk cascade
Species: Rattus norvegicus
Database: miEAA, miRWalk GO mature

microRNAs (9):
- rno-miR-1-3p
- rno-miR-124-3p
- rno-miR-133b-3p
- rno-miR-206-3p
- rno-miR-214-3p
- rno-miR-29b-3p
- rno-miR-320-3p
- rno-miR-378a-3p
- rno-miR-494-3p
